Organism: Homo sapiens
Source: ChEA3 tissue library, prostate
Content: genes co-expressed with the factor in samples of this tissue

Co-expressed genes (300):
UBL4B, AKR7A3, CALML6, FAM167B, TAFA3, GABRD, FCN3, GPR3, TNNI3K, TMEM240, GIPC2, DISP3, FAM43B, TEX38, KIF17, TNFRSF4, CD164L2, C1QTNF12, FAAHP1, DMBX1, TEKT2, ANO7L1, GJA4, FTH1P1, CLCNKA,
SYT6, CIROZ, CFAP57, CFAP276, PERM1, TBX15, CORT, DIRAS3, RP5-1056L3.3, MMEL1, TFAP2E, SLC2A7, SLC45A1, EXTL1, KANK4, SMIM1, MMP23B, PLPPR4, CFAP144, PRDM16, RP11-490K7.4, BEST4, HCRTR1, ST6GALNAC3, RP5-1052I5.2,
CCDC163, UBE2FP3, AKR7L, RHCE, FAM110D, RP4-635E18.9, CHD5, GPX7, CPLANE2, EVA1B, FOXO6, IL23R, ZMYND12, TMEM61, SPAG17, BMP8A, OXCT2, ZNF684, SCNN1D, BMP8B, RSPO1, PLA2G5, COL24A1, CCDC17, CCDC24,
RP4-740C4.5, RAB42, TLCD4-RWDD3, RP11-58A11.2, ZNF691, TMIGD3, SLC30A2, GFI1, BEND5, GPR61, ATXN7L2, PPM1J, CYP4Z1, TNFRSF18, IL22RA1, WNT4, NPPA, SPATA1, ARMH1, LURAP1, IAPP, ZBTB48, TAL1, RPS15AP10, FNDC5,
DIO1, EPHX4, BCL2L15, ST3GAL3, SLC25A34, SYPL2, CFL1P6, SLC66A1, ADORA3, ELOCP19, RBP7, SVBP, EPHA8, ANKRD65, MDS2, ANKRD13C-DT, ABCA4, RP11-767N6.2, DYNLT4, SLC6A17, HPCA, GLIS1, FAM229A, IL12RB2, GPATCH3,
ZFP69, ZSWIM5, OLFML3, CNKSR1, RP11-486B10.4, RP11-570L14.1, C1orf159, GRIK3, TSSK3, MTMR9LP, PPIEL, PLEKHN1, CSMD2, CTRC, OSCP1, DCDC2B, RHBG, C1orf50, ZSCAN20, PARS2, AZIN2, TIE1, ZFP69B, TTLL10, MIIP,
CZIB, AUNIP, FPGT-TNNI3K, MKNK1, CD101, AMIGO1, HES4, EFCAB7, KCNQ4, ZNF683, KCNA3, MUTYH, HTR1D, TAS1R3, AC008759.1, KTI12, OVGP1, ADGRL4, EXO5, TP73, MATN1, ZBTB17, ZNF593, MCOLN2, IGSF21,
RP5-864K19.6, HPDL, ZYG11A, SLC24A2, KCNA2, AK5, S1PR1, TRIM45, LDLRAD2, MST1P2, MASP2, AGMAT, DNASE2B, AP4B1, TRIM62, NCMAP, CENPS-CORT, FBXO44, RP5-1115A15.2, HMGCL, CASP9, SLC35E2A, TOE1, ATG4C, HSPE1P8,
TAS1R1, C1QA, ZNF215, BDKRB1, SLC5A9, TEX46, ADGRB2, KDF1, TNFRSF8, CHCHD2P6, DDX11L9, GJA9, UBXN10, HAO2, TNFRSF14, TMEM39B, CASS4, RHBDL2, RP11-244H3.4, RP11-465B22.3, PLA2G2F, IQCC, MORN1, C1orf216, DNAI4,
RP11-345P4.6, SYDE2, IFNLR1, CCDC28B, DIPK1A, THAP3, MECR, HTR6, C1QC, RP11-475E11.9, FAAH, PAFAH2, RNF220, NKAIN1, PITHD1, AMPD1, MED18, RER1, ARHGEF10L, HSPE1P27, HMGB3P10, INTS11, CIMAP3, DRAM2, INSL5,
RPL11, GTF2IRD2P1, SPOCD1, PPIH, EPHA10, ERICH3, TRIT1, GEMIN8P4, SHISAL2A, RP11-184I16.3, LDLRAP1, PANK4, RP5-882O7.1, KYAT3, RWDD3, WRAP73, FAM86B3P, RAVER2, DYNLT5, C1orf210, AMY2B, NECAP2, PIGV, TMEM35B, AC090154.1,
AKNAD1, SLC1A7, CARM1LP, PEX14, RP11-231P20.2, HSPE1P10, VDAC2P3, ST7L, RPL22, ZMYM6, DFFB, TRMT13, CAMTA1, RP4-654C18.1, STPG1, CELA2B, CYP2J2, CYB561D1, ALX3, ZNF362, CTNNBIP1, PLA2G2D, TMEM234, PDIK1L, CDCP2

Transcription factor: HES5 (hes family bHLH transcription factor 5)
